Organism: Gallus gallus
Source: miEAA, miRBase Cluster precursor

microRNAs (3):
- gga-mir-199-2
- gga-mir-214
- gga-mir-214b

microRNA set: chr8 4652464 4658403
